Organism: Canis lupus familiaris
Source: Gene Ontology annotations
Aspect: biological process
Evidence codes: IBA biological aspect of ancestor; IEA electronic annotation

Genes annotated directly (4):
- AIFM1 (apoptosis inducing factor mitochondria associated 1): involved in, IEA
- CCS (copper chaperone for superoxide dismutase): involved in, IEA
- CHCHD4 (coiled-coil-helix-coiled-coil-helix domain containing 4): involved in, IEA
- HSPD1 (heat shock protein family D (Hsp60) member 1): involved in, IBA

GO term: protein import into mitochondrial intermembrane space
The import of proteins from the cytosol across the outer mitochondrial membrane into the intermembrane space.
Identifier: GO:0045041
Synonyms: mitochondrial intermembrane space protein import; protein import into mitochondrial IMS; protein transport into mitochondrial IMS; protein transport into mitochondrial intermembrane space
Parent terms: is a mitochondrial protein import pathway
Child terms with annotated genes: protein import into the intermembrane space via the disulfide relay system (1)
